GO term: negative regulation of RNA export from nucleus
Species: Gallus gallus
Database: Gene Ontology annotations
Description: Any process that stops, prevents, or reduces the frequency, rate or extent of the directed movement of RNA from the nucleus into the cytoplasm.
Identifier: GO:0046832
Synonyms: down regulation of RNA export from nucleus; down-regulation of RNA export from nucleus; downregulation of RNA export from nucleus; negative regulation of RNA export from cell nucleus; negative regulation of RNA export out of nucleus; negative regulation of RNA transport from nucleus to cytoplasm
Parent terms: is a negative regulation of nucleobase-containing compound transport; is a negative regulation of nucleocytoplasmic transport; is a regulation of RNA export from nucleus
Regulates: negatively regulates RNA export from nucleus
Aspect: biological process
Evidence codes: IEA electronic annotation

Genes annotated directly (2):
- TPR (translocated promoter region, nuclear basket protein): involved in, IEA
- NUP153 (nucleoporin 153): involved in, IEA
